Brain abscess
Homo sapiens, Human Phenotype Ontology gene annotations

A collection of pus, immune cells, and other material in the brain.

Identifier: HP:0030049
Parent terms: is a Unusual CNS infection; is a Abscess

Genes with this phenotype in their diseases (4):
- PAN2 (poly(A) specific ribonuclease subunit PAN2): developmental delay with variable cardiac and renal congenital anomalies and dysmorphic facies (OMIM:621384, 1/1)
- ENG (endoglin): telangiectasia, hereditary hemorrhagic, type 1 (OMIM:187300)
- FGFR3 (fibroblast growth factor receptor 3): severe achondroplasia-developmental delay-acanthosis nigricans syndrome (OMIM:616482, 1/4)
- ACVRL1 (activin A receptor like type 1): telangiectasia, hereditary hemorrhagic, type 2 (OMIM:600376)
